# Dapsone

Organism: Homo sapiens
Source: Harmonizome dataset CTD Gene-Chemical Interactions
Set type: chemical
Association: gene-chemical associations by manual literature curation
Measurement: association by literature curation

A sulfone that is diphenylsulfone in which the hydrogen atom at the 4 position of each of the phenyl groups is substituted by an amino group. It is active against a wide range of bacteria, but is mainly employed for its actions against Mycobacterium leprae, being used as part of multidrug regimens in the treatment of all forms of leprosy. (Chemical Entities of Biological Interest Ontology, CHEBI_4325)

Genes (19):
ABCC2, CAT, CXCL8, CYP1A1, CYP2C9, CYP3A4, G6PD, GSR, GSTP1, MAPK1, MAPK3, MMP9, NAT2, PLCB2, PRKD1, PRMT1, RELA, SLC4A2, SOD2

Link: http://ctdbase.org/detail.go?type=chem&acc=D003622
